Organism: Danio rerio
Source: Alliance of Genome Resources disease annotations
Evidence codes: IEA electronic annotation

Associated genes (11):
- ctbp1l (C-terminal binding protein 1-like): implicated via orthology, IEA based on CTBP1 (Hsa)
- igf1rb (insulin like growth factor 1b receptor): marker via orthology, IEA based on Igf1r (Rno)
- igfbp3 (insulin like growth factor binding protein 3): marker via orthology, IEA based on Igfbp3 (Rno)
- igf1ra (insulin like growth factor 1a receptor): marker via orthology, IEA based on Igf1r (Rno)
- igf1 (insulin like growth factor 1): marker via orthology, IEA based on Igf1 (Rno)
- nr3c1 (nuclear receptor subfamily 3, group C, member 1 (glucocorticoid receptor)): marker via orthology, IEA based on Nr3c1 (Rno)
- ctbp1 (C-terminal binding protein 1): implicated via orthology, IEA based on CTBP1 (Hsa)
- satb1a (SATB homeobox 1a): implicated via orthology, IEA based on SATB1 (Hsa)
- fam20ca (FAM20C golgi associated secretory pathway kinase a): implicated via orthology, IEA based on FAM20C (Hsa)
- fam20cb (FAM20C golgi associated secretory pathway kinase b): implicated via orthology, IEA based on FAM20C (Hsa)
- satb1b (SATB homeobox 1b): implicated via orthology, IEA based on SATB1 (Hsa)

Further genes annotated to more specific terms (133):
ankrd11, antxr1a, antxr1b, antxr1c, antxr1d, atp6v1b2a, atp6v1b2b, bcor, bmp2a, bmp2b, bmp4, brf1a, brf1b, cdh1, cftr, chsy1, clcn3, cmklrl2, col1a1a, col1a1b, ctnnd1, ctsc, dkk1a, dkk1b, dlx3b,
dnm1l, eda, edar, edaradd, fam20a, fgf10a, fgf10b, fgfr2, fgfr3, flnba, flnbb, gja1a, gja1b, gli3, glra1, glra2, glra3, glra4b, glrba, glrbb, grem2a, grem2b, grin1a, grin2aa, grin2ab,
grin2ba, grin2bb, grin2ca, grin2cb, grin2da, hcn2b, hmgn2, htr2aa, htr2ab, idh3g, ifng1, ikbkg, il1b, itgb6, kdf1a, kdf1b, lamb3, lef1, lonp1, lrp6, ltbp3, mfn1a, mfn1b, mhc2d8.45b1, mhc2dab,
mhc2dbb, mhc2dcb, mhc2dgb, mmp13a.1, mmp13b, mmp20a, mmp20b, mmp9, msx1a, nfkbiaa, nfkbiab, nhsa, nhsb, optn, pax9, pex1, pitx2, polr3a, polr3gla, polr3glb, ptbp1a, ptbp1b, pth1r, relt, rogdi,
s100b, sack1ha, sack1hb, shha, shhb, si:dkey-30c15.12, si:dkey-42l23.5, slc10a7, slc13a2, slc17a6a, slc17a6b, slc17a7a, slc17a7b, slc17a8, slc24a4a, slc24a4b, smoc2, sp6, ssuh2.1, ssuh2.2, ssuh2.3, ssuh2.4, ssuh2rs1, tlr4ba, tnfa,
tnfrsf1a, tp63, traf6, tspeara, tspearb, vps4b, wnt10a, wnt10b

Disease: tooth disease
A mouth disease located in the teeth.
Identifier: DOID:1091
Synonyms: teeth disease; tooth diseases
Parent terms: is a mouth disease; is a Stomatognathic Diseases
Child terms with annotated genes: cerebellofaciodental syndrome (2); primary failure of tooth eruption (1); tooth resorption (2); dental fluorosis (4); teeth hard tissue disease (58); bruxism (2); Papillon-Lefevre disease (1); dentinogenesis imperfecta (2); dental pulp disease (5); Tooth Demineralization (9); Tooth Abnormalities (109)
